GO term: hydroxypyruvate reductase [NAD(P)H] activity
Species: Escherichia coli K-12
Database: Gene Ontology annotations
Description: Catalysis of the reaction: (R)-glycerate + NAD(P)+ = 3-hydroxypyruvate + NAD(P)H + H+.
Identifier: GO:0016618
Parent terms: is a oxidoreductase activity, acting on the CH-OH group of donors, NAD or NADP as acceptor
Child terms with annotated genes: hydroxypyruvate reductase (NADH) activity (2); hydroxypyruvate reductase (NADPH) activity (2)
Aspect: molecular function
Evidence codes: IBA biological aspect of ancestor; IDA direct assay; IEA electronic annotation

Genes annotated directly (2):
- ghrA (glyoxylate/hydroxypyruvate reductase A): enables, IDA PMID:11237876; IEA; IBA
- ghrB (glyoxylate reductase): enables, IEA; IBA
